Organism: Arabidopsis thaliana
Source: Gene Ontology annotations
Aspect: molecular function
Evidence codes: IDA direct assay

Genes annotated directly (2):
- GTR2 (Major facilitator superfamily protein): enables, IDA PMID:22864417
- GTR1 (Major facilitator superfamily protein): enables, IDA PMID:22864417

GO term: glucosinolate:proton symporter activity
Enables the transfer of a solute or solutes from one side of a membrane to the other according to the reaction: glucosinolate(out) + H+(out) = glucosinolate(in) + H+(in).
Identifier: GO:0090448
Synonyms: glucosinolate:hydrogen symporter activity
Parent terms: is a solute:proton symporter activity; is a glucosinolate transmembrane transporter activity
